autosomal recessive limb-girdle muscular dystrophy type 2E
Mus musculus, Alliance of Genome Resources disease annotations

An autosomal recessive limb-girdle muscular dystrophy that has material basis in homozygous or compound heterozygous mutation in the gene encoding beta-sarcoglycan (SGCB) on chromosome 4q12.

Identifier: DOID:0110279
Synonyms: autosomal recessive limb-girdle muscular dystrophy 4; beta-sarcoglycan limb-girdle muscular dystrophy; beta-sarcoglycanopathy; LGMD2E; LGMDR4; limb-girdle muscular dystrophy due to beta-sarcoglycan deficiency
Parent terms: is a autosomal recessive limb-girdle muscular dystrophy
Evidence codes: IEA electronic annotation; TAS traceable author statement

Associated genes (1):
- Sgcb (sarcoglycan, beta (dystrophin-associated glycoprotein)): implicated, TAS (Sgcb<tm1Kcam>) PMID:10678176; TAS (Sgcb<tm1Oza>) PMID:10441321 | implicated via orthology, IEA based on SGCB (Hsa)

Shown not to apply (1):
- Sgcb : not implicated, TAS (Sgcb<em1Isrd>) PMID:29360879
